# guanine deaminase activity

Organism: Pseudomonas aeruginosa PAO1
Source: Gene Ontology annotations
Aspect: molecular function
Evidence codes: IBA biological aspect of ancestor; IEA electronic annotation

Catalysis of the reaction: guanine + H2O + H+ = xanthine + NH4+.

Genes annotated directly (2):
- PA0134 (guanine deaminase): enables, IEA; IBA
- PA1521 (guanine deaminase): enables, IEA; IBA

Identifier: GO:0008892
Parent terms: is a hydrolase activity, acting on carbon-nitrogen (but not peptide) bonds, in cyclic amidines; is a deaminase activity
